# regulation of blood pressure

Organism: Gallus gallus
Source: Gene Ontology annotations
Aspect: biological process
Evidence codes: IBA biological aspect of ancestor; IEA electronic annotation; ISS sequence or structural similarity

Any process that modulates the force with which blood travels through the circulatory system. The process is controlled by a balance of processes that increase pressure and decrease pressure.

Genes annotated directly (5):
- ACE (angiotensin I converting enzyme): involved in, ISS
- AGTR1 (angiotensin II receptor type 1): involved in, IBA
- AGTRAP (angiotensin II receptor associated protein): involved in, IBA
- PTGS2 (prostaglandin-endoperoxide synthase 2): involved in, ISS
- UTS2B (urotensin 2B): involved in, IEA; IBA

Genes annotated directly: involved in, IEA (23):
A0A8V0Y409, AGT, AGTR2, AVPR1B, COL1A2, CORIN, DLL1, EDNRA, EDNRB, EDNRB2, GCH1, GNA12, GNA13, KCNQ1, LOC101747873, LOC427799, LRP5, P2RX4, REN, UTS2, UTS2R, WNK1, WNK4

Further genes annotated to more specific terms (29):
- A0A8V0YDX3
- A0A8V0ZHG0
- A0A8V0ZHM1
- ADIPOQ (adiponectin, C1Q and collagen domain containing)
- ADRB1 (adrenoceptor beta 1)
- ANPEP (alanyl aminopeptidase, membrane)
- ATP6AP2 (ATPase H+ transporting accessory protein 2)
- BMPR2 (bone morphogenetic protein receptor type 2)
- CARTPT (CART prepropeptide)
- ECE1 (endothelin converting enzyme 1)
- EDN2 (endothelin 2)
- EDN3 (endothelin 3)
- ENPEP (glutamyl aminopeptidase)
- F1NKG5
- GPR37L1 (G protein-coupled receptor 37 like 1)
- ID2 (inhibitor of DNA binding 2, HLH protein)
- KCNK3 (potassium two pore domain channel subfamily K member 3)
- LOC121111891 (orexigenic neuropeptide QRFP-like)
- NOS1 (nitric oxide synthase 1)
- NOS2 (nitric oxide synthase 2)
- NOS3 (nitric oxide synthase 3)
- NPPA (natriuretic peptide A)
- PRCP (prolylcarboxypeptidase)
- PREP (prolyl endopeptidase)
- RNLS (renalase, FAD-dependent amine oxidase)
- SCPEP1 (serine carboxypeptidase 1)
- SERPINF2 (serpin family F member 2)
- SLC2A5 (solute carrier family 2 member 5)
- TBXA2R (thromboxane A2 receptor)

Identifier: GO:0008217
Synonyms: blood pressure regulation
Parent terms: is a regulation of biological quality; part of blood circulation
Child terms with annotated genes: regulation of systemic arterial blood pressure (27); regulation of lung blood pressure (1); negative regulation of blood pressure (11); positive regulation of blood pressure (6)
